Disease: Waardenburg syndrome type 2A
Species: Danio rerio
Database: Alliance of Genome Resources disease annotations
Description: A Waardenburg syndrome characterized by pigmentary abnormalities of the hair, skin, and eyes, congenital sensorineural hearing loss, and absence of lateral displacement of the inner canthus of each eye that has material basis in heterozygous mutation in the MITF gene on chromosome 3p13.
Identifier: DOID:0110950
Synonyms: Waardenburg syndrome, type IIA; Waardenburg syndrome without dystopia canthorum; WS2A
Parent terms: is a digenic disease; is a Waardenburg Syndrome Type 2
Evidence codes: IEA electronic annotation

Associated genes (2):
- mitfa (melanocyte inducing transcription factor a): implicated via orthology, IEA based on MITF (Hsa), Mitf (Mmu)
- mitfb (melanocyte inducing transcription factor b): implicated via orthology, IEA based on MITF (Hsa), Mitf (Mmu)
